Organism: Homo sapiens
Source: Enrichr library Rare Diseases GeneRIF ARCHS4 Predictions
Set type: genes associated with a disease
Resource: https://www.ncbi.nlm.nih.gov/gene/about-generif

Genes (200):
MYO1C, MXRA8, EXT2, TUBB6, PRRX1, MFAP5, COL3A1, ITGB5, LTBP1, CALD1, UBE3C, PLOD2, VEGFC, VASN, MYOF, AFAP1, FN1, FSTL1, IRS1, SEPTIN10, DOCK1, ITGA11, GPX8, ITGAV, FAT1,
SURF4, GALNT2, CALU, PTPN14, LOXL1, MRC2, NEK7, CDH11, GREM1, LRRC59, ATP8B1, LAMB2, ASPH, PTK7, TNFRSF12A, TRIO, CLIC4, LRP1, CRIM1, BDNF, PDCD1LG2, CD248, DDR2, CD109, CAV1,
THBS1, ANLN, PXDN, HDLBP, TXNRD1, CKAP4, SEC61A1, LAMC1, COL6A2, TWSG1, RAD23B, MYO1B, TRAM1, COL5A2, ADAM9, FLNA, TM9SF3, UGGT1, ETF1, GNG12, TMED2, IPO7, COL1A2, SPARC, ACLY,
TWF1, ALDH1L2, RECK, TAGLN, ANXA5, SERPINH1, NTN4, PRSS23, BCAR3, ITGBL1, SLC39A7, CREB3L1, COL12A1, SPCS3, GALNT1, ARSJ, FGF2, TEAD1, HIF1A, NOTCH2, KDELR2, RAI14, CCND1, KCNK2, RAB23,
WWC2, LOX, TNPO1, CLMP, SYDE1, WNT5B, ARCN1, ATP13A3, TRAM2, EHD2, ITGB1, GALNT10, PARVA, TGFBI, LMO7, ENTPD7, PCDHGB5, COPB2, XPOT, EXT1, RCN3, ANXA2, KIRREL1, GPR176, COL1A1,
ASCC3, MMP14, SHC1, KDELR3, PLS3, CALR, ALCAM, FNDC3B, ADAMTS1, CLTC, PTPN11, GNPNAT1, EIF4G1, FAM114A1, SEC24D, ADAMTS2, WNT5A, LOXL2, RRAS2, LAMB1, PTPRK, FRMD6, MMP2, NRP1, COL16A1,
NDST1, BPNT2, FKBP9, TMED7, PDIA4, LIMA1, FLNB, COL6A3, TPM4, AC090094.1, G3BP1, PDIA6, HEG1, SEMA3C, COL5A1, CANX, BMP1, FERMT2, SH3BP4, OSMR, CTNNA1, NT5E, CCDC80, SSR3, LMAN1,
VCL, PVR, COL6A1, GALNT5, MARVELD1, ADAMTSL1, SETD7, FKBP10, PLOD1, SLC38A2, EVC, STC2, ACTN1, NIBAN2, PALM2AKAP2, ADAMTS12, KIF5B, FZD6, CAPN2, CAVIN1, UAP1, EFEMP2, ATL3, LTBP2, ICMT

Gene set: Neonatal progeroid syndrome
